Set: Epstein-Barr Virus Infections
Species: Homo sapiens
Database: Harmonizome dataset CTD Gene-Disease Associations
Description: Infection with human herpesvirus 4 (HERPESVIRUS 4, HUMAN); which may facilitate the development of various lymphoproliferative disorders. These include BURKITT LYMPHOMA (African type), INFECTIOUS MONONUCLEOSIS, and oral hairy leukoplakia (LEUKOPLAKIA, HAIRY).. A Herpesviridae infectious disease that results_in infection, has_agent Human herpesvirus 4, which is transmitted_by contact with the saliva. (Experimental Factor Ontology, EFO_0000769)
Link: http://ctdbase.org/detail.go?type=disease&acc=MESH:D020031
Set type: disease
Association: gene-disease associations by manual literature curation
Measurement: association by literature curation

Genes (20):
- BIRC2 (baculoviral IAP repeat containing 2)
- BAK1 (BCL2 antagonist/killer 1)
- AIFM1 (apoptosis inducing factor mitochondria associated 1)
- SSRP1 (structure specific recognition protein 1)
- ADAM10 (ADAM metallopeptidase domain 10)
- EPHA1 (EPH receptor A1)
- PRKD1 (protein kinase D1)
- PIK3CG (phosphatidylinositol-4,5-bisphosphate 3-kinase catalytic subunit gamma)
- BID (BH3 interacting domain death agonist)
- CRIP2 (cysteine rich protein 2)
- MAPK14 (mitogen-activated protein kinase 14)
- RRM2B (ribonucleotide reductase regulatory TP53 inducible subunit M2B)
- TP53 (tumor protein p53)
- SPP1 (secreted phosphoprotein 1)
- GADD45A (growth arrest and DNA damage inducible alpha)
- CDKN1B (cyclin dependent kinase inhibitor 1B)
- EIF5A (eukaryotic translation initiation factor 5A)
- CCNB1 (cyclin B1)
- YWHAZ (tyrosine 3-monooxygenase/tryptophan 5-monooxygenase activation protein zeta)
- CYCS (cytochrome c, somatic)
